Organism: Mus musculus
Source: Gene Ontology annotations
Aspect: cellular component
Evidence codes: IBA biological aspect of ancestor; IDA direct assay; IEA electronic annotation; ISO sequence orthology; ISS sequence or structural similarity

Genes annotated directly (40):
- Ago1 (argonaute RISC catalytic subunit 1): located in, IDA PMID:19898466; IEA
- Ago2 (argonaute RISC catalytic subunit 2): is active in, ISO | located in, IDA PMID:19898466; ISO; IEA
- Ago4 (argonaute RISC catalytic subunit 4): located in, IDA PMID:19898466; IEA
- Apobec3 (apolipoprotein B mRNA editing enzyme, catalytic polypeptide 3): is active in, IBA | located in, ISO
- Caprin1 (cell cycle associated protein 1): located in, ISS; ISO
- Cnot1 (CCR4-NOT transcription complex, subunit 1): is active in, IBA | located in, IDA PMID:20133598; IEA; ISO
- Cnot3 (CCR4-NOT transcription complex, subunit 3): is active in, IBA | located in, IDA PMID:20133598; IEA
- Cnot7 (CCR4-NOT transcription complex, subunit 7): is active in, IBA | located in, IDA PMID:18625844; IDA (part of cytoplasm) PMID:18625844; IDA PMID:20133598; IEA
- Cnot9 (CCR4-NOT transcription complex, subunit 9): is active in, IBA | located in, IDA PMID:20133598; IEA
- Dcp1a (decapping mRNA 1A): is active in, IBA | located in, IDA PMID:18625844; IDA PMID:19861488; IDA PMID:22745163; IDA PMID:33813271; 1 more
- Dcp1b (decapping mRNA 1B): is active in, IBA | located in, IDA PMID:24101522; IEA
- Ddx6 (DEAD-box helicase 6): is active in, IBA | located in, IDA PMID:25456498; ISO; IEA; ISO PMID:20826699
- Dis3l2 (DIS3 like 3'-5' exoribonuclease 2): is active in, IBA | located in, ISS; IEA; ISO
- Edc3 (enhancer of mRNA decapping 3): is active in, IBA | located in, IEA
- Edc4 (enhancer of mRNA decapping 4): is active in, IBA | located in, IEA; ISO PMID:20826699
- Eif4e (eukaryotic translation initiation factor 4E): located in, ISO; ISS; IEA
- Eif4enif1 (eukaryotic translation initiation factor 4E nuclear import factor 1): located in, IDA PMID:25456498; IEA; ISO
- Lsm1 (LSM1 homolog, mRNA degradation associated): is active in, IBA | located in, IDA PMID:25456498; IEA
- Lsm14a (LSM14A mRNA processing body assembly factor): is active in, IBA | located in, IDA PMID:22745163; ISS; IEA; ISO
- Mir23a (microRNA 23a): located in, IDA PMID:24101522
- Nanos2 (nanos C2HC-type zinc finger 2): located in, IDA PMID:20133598; IEA
- Nanos3 (nanos C2HC-type zinc finger 3): located in, IDA PMID:19861488; IEA
- Noct (nocturnin): located in, IDA PMID:18625844
- Pan2 (PAN2 poly(A) specific ribonuclease subunit): is active in, IBA | located in, IDA PMID:18625844; IEA
- Pan3 (PAN3 poly(A) specific ribonuclease subunit): is active in, IDA PMID:16284618 | located in, IDA PMID:18625844; IEA
- Patl1 (protein associated with topoisomerase II homolog 1 (yeast)): is active in, IBA | located in, ISS; IEA; ISO; ISO PMID:20826699
- Patl2 (protein associated with topoisomerase II homolog 2 (yeast)): is active in, IBA | located in, IDA PMID:20826699; ISO PMID:20826699
- Pnrc2 (proline-rich nuclear receptor coactivator 2): is active in, IBA | located in, ISS; IEA; ISO
- Psma2 (proteasome subunit alpha 2): located in, IDA PMID:22078707
- Psma4 (proteasome subunit alpha 4): located in, IDA PMID:22078707
- Psma6 (proteasome subunit alpha 6): located in, IDA PMID:22078707
- Psmc2 (proteasome (prosome, macropain) 26S subunit, ATPase 2): located in, IDA PMID:22078707
- Psmc3 (proteasome (prosome, macropain) 26S subunit, ATPase 3): located in, IDA PMID:22078707
- Rc3h1 (RING CCCH (C3H) domains 1): located in, IDA PMID:20639877; IDA PMID:26000482; IDA PMID:26255671; IEA; 1 more
- Tnrc6a (trinucleotide repeat containing 6a): is active in, IBA; ISO | located in, ISO; IEA; ISS PMID:15494374
- Tnrc6b (trinucleotide repeat containing 6b): is active in, IBA | located in, IEA
- Trim71 (tripartite motif-containing 71): is active in, IBA | located in, IDA PMID:19898466; IDA PMID:22508726; IDA PMID:22735451; IEA; 1 more
- Xrn1 (5'-3' exoribonuclease 1): located in, IDA PMID:18625844; ISO
- Ybx1 (Y box protein 1): located in, IDA PMID:20713358; IEA
- Zc3h12d (zinc finger CCCH type containing 12D): located in, ISO; ISS; IEA

Genes annotated directly: located in, IEA (11):
Upf1, Rbpms, Ago3, Elavl1, Cpeb1, Trim21, Isg20, Csde1, Hax1, Carhsp1, Rc3h2

Genes annotated directly: located in, ISO (7):
- Btbd1 (BTB domain containing 1)
- Garre1 (granule associated Rac and RHOG effector 1)
- Kif5a (kinesin family member 5A)
- Sqstm1 (sequestosome 1)
- Syne1 (spectrin repeat containing, nuclear envelope 1)
- Top1 (topoisomerase (DNA) I)
- Trim30a (tripartite motif-containing 30A)

Genes annotated directly: located in, ISS; IEA; ISO (16):
C9orf72, Eif4e2, Igf2bp1, Igf2bp2, Igf2bp3, Lin28a, Mov10, Nbdy, Pum1, Shfl, Ythdf1, Ythdf2, Ythdf3, Zc3h12a, Zfp36, Zfp36l1

Genes annotated directly: is active in, IBA | located in, ISO; IEA (4):
Ajuba, Dcp2, Limd1, Wtip

Genes annotated directly: is active in, IBA (10):
Lsm3, Cnot2, Cnot8, Aicda, Lsm4, Dcps, Lsm6, Samd4b, Samd4, Tnrc6c

Genes annotated directly: located in, IEA; ISO (4):
- Mex3a (mex3 RNA binding family member A)
- Mex3b (mex3 RNA binding family member B)
- Fam184a (family with sequence similarity 184, member A)
- Ptbp1 (polypyrimidine tract binding protein 1)

GO term: P-body
A focus in the cytoplasm where mRNAs may become inactivated by decapping or some other mechanism. Protein and RNA localized to these foci are involved in mRNA degradation, nonsense-mediated mRNA decay (NMD), translational repression, and RNA-mediated gene silencing.
Identifier: GO:0000932
Synonyms: cytoplasmic mRNA processing body; P body
Parent terms: is a cytoplasmic ribonucleoprotein granule
